Organism: Homo sapiens
Source: Human Phenotype Ontology gene annotations

Genes with this phenotype in their diseases (13):
- GRHL2 (grainyhead like transcription factor 2): Posterior polymorphous corneal dystrophy (ORPHA:98973, occasional)
- TGFBI (transforming growth factor beta induced): Lattice corneal dystrophy type I (ORPHA:98964, frequent)
- LTBP2 (latent transforming growth factor beta binding protein 2): Congenital glaucoma (ORPHA:98976, very frequent)
- SLC4A11 (solute carrier family 4 member 11): Congenital hereditary endothelial dystrophy type II (ORPHA:293603, very frequent)
- COL8A2 (collagen type VIII alpha 2 chain): corneal dystrophy, Fuchs endothelial, 1 (OMIM:136800); Posterior polymorphous corneal dystrophy (ORPHA:98973, occasional)
- TCF4 (transcription factor 4): corneal dystrophy, Fuchs endothelial, 3 (OMIM:613267)
- VSX1 (visual system homeobox 1): Posterior polymorphous corneal dystrophy (ORPHA:98973, occasional)
- OVOL2 (ovo like zinc finger 2): Posterior polymorphous corneal dystrophy (ORPHA:98973, occasional)
- MYOC (myocilin): Congenital glaucoma (ORPHA:98976, very frequent)
- ZEB1 (zinc finger E-box binding homeobox 1): corneal dystrophy, Fuchs endothelial, 6 (OMIM:613270); Posterior polymorphous corneal dystrophy (ORPHA:98973, occasional)
- TEK (TEK receptor tyrosine kinase): glaucoma 3, primary congenital, E (OMIM:617272); Congenital glaucoma (ORPHA:98976, very frequent)
- CYP1B1 (cytochrome P450 family 1 subfamily B member 1): Congenital glaucoma (ORPHA:98976, very frequent)
- PDGFRB (platelet derived growth factor receptor beta): acroosteolysis-keloid-like lesions-premature aging syndrome (OMIM:601812, 1/4)

Genes in whose patients this phenotype was looked for and not seen (1):
- CPAMD8 (C3 and PZP like alpha-2-macroglobulin domain containing 8): anterior segment dysgenesis 8 (OMIM:617319, 0/3)

Phenotype: Corneal stromal edema
Abnormal accumulation of fluid and swelling of the stroma of cornea.
Identifier: HP:0012040
Synonyms: Corneal stromal oedema
Parent terms: is a Edema; is a Abnormal corneal stroma morphology
